Organism: Caenorhabditis elegans
Source: Alliance of Genome Resources disease annotations
Evidence codes: IEA electronic annotation

Associated genes (1):
- nsun-2 (Doublecortin domain-containing protein;SAM-dependent MTase RsmB/NOP-type domain-containing protein;tRNA (cytosine(34)-C(5))-methyltransferase): implicated via orthology, IEA based on NSUN2 (Hsa), Nsun2 (Dme)

Disease: autosomal recessive intellectual developmental disorder 5
An autosomal recessive intellectual developmental disorder that has material basis in homozygous mutation in the NSUN2 gene on chromosome 5p15.
Identifier: DOID:0081181
Synonyms: INTELLECTUAL DISABILITY, AUTOSOMAL RECESSIVE 5; Mental Retardation, Autosomal Recessive 5; MRT5; NSUN2-RELATED CONDITION
Parent terms: is a autosomal recessive intellectual developmental disorder
